# inclusion body myopathy with early-onset Paget disease of bone with or without frontotemporal dementia 2

Organism: Homo sapiens
Source: Alliance of Genome Resources disease annotations
Evidence codes: IAGP association of genotype and phenotype

An inclusion body myopathy with Paget disease of bone and frontotemporal dementia that has material basis in heterozygous mutation in HNRPA2B1 on 7p15.2.

Associated genes (1):
- HNRNPA2B1 (heterogeneous nuclear ribonucleoprotein A2/B1): implicated, IAGP

Identifier: DOID:0111384
Synonyms: IBMPFD2; Inclusion Body Myopathy with Early-Onset Paget Disease with or without Frontotemporal Dementia 2; MSP2; multisystem proteinopathy 2
Parent terms: is a autosomal dominant disease; is a inclusion body myopathy with Paget disease of bone and frontotemporal dementia
